Disease: toxic encephalopathy
Species: Saccharomyces cerevisiae S288C
Database: Alliance of Genome Resources disease annotations
Description: A nervous system disease that results from exposure to neurotoxicants and is characterized by an altered mental status, memory loss, and visual problems.
Identifier: DOID:3602
Synonyms: nervous system poisoning; neurotoxic disorder; neurotoxic disorders; Neurotoxicity Syndrome; neurotoxicity syndromes; Neurotoxin Disease
Parent terms: is a syndrome; is a nervous system disease; is a Poisoning
Child terms with annotated genes: Alcohol-Induced Disorders, Nervous System (12)
Evidence codes: IEA electronic annotation

Associated genes (18):
- GLN1 (glutamate--ammonia ligase): implicated via orthology, IEA based on Glul (Rno)
- GLR1 (glutathione-disulfide reductase GLR1): marker via orthology, IEA based on Gsr (Rno)
- BRE1 (E3 ubiquitin-protein ligase BRE1): marker via orthology, IEA based on RNF20 (Hsa)
- SST2 (GTPase-activating protein SST2): implicated via orthology, IEA based on Rgs4 (Rno)
- CTA1 (catalase A): marker via orthology, IEA based on Cat (Rno)
- ADP1 (putative ATP-dependent permease ADP1): implicated via orthology, IEA based on ABCG2 (Hsa)
- ABP1 (Abp1p): marker via orthology, IEA based on Dbn1 (Rno)
- CTT1 (catalase T): marker via orthology, IEA based on Cat (Rno)
- SOD2 (superoxide dismutase SOD2): implicated via orthology, IEA based on SOD2 (Hsa)
- UGA1 (4-aminobutyrate transaminase): implicated via orthology, IEA based on Abat (Rno)
- CCH1 (calcium channel protein CCH1): implicated via orthology, IEA based on Cacna1d (Rno)
- HEM2 (porphobilinogen synthase HEM2): marker via orthology, IEA based on Alad (Rno)
- STE6 (ATP-binding cassette a-factor transporter STE6): implicated via orthology, IEA based on ABCB1 (Hsa)
- TOR2 (phosphatidylinositol kinase-related protein kinase TOR2): implicated via orthology, IEA based on Mtor (Rno)
- RIM11 (serine/threonine protein kinase RIM11): implicated via orthology, IEA based on Gsk3b (Rno)
- FZO1 (mitofusin): marker via orthology, IEA based on Mfn2 (Rno)
- TOR1 (phosphatidylinositol kinase-related protein kinase TOR1): implicated via orthology, IEA based on Mtor (Rno)
- MRK1 (putative serine/threonine protein kinase MRK1): implicated via orthology, IEA based on Gsk3b (Rno)

Further genes annotated to more specific terms (12):
RPD3, PHO91, TEP1, PHO90, YPK3, LTE1, SAM2, AGC1, MHT1, RHO1, PHO87, SAM1
